GO term: costamere
Species: Danio rerio
Database: Gene Ontology annotations
Description: Regular periodic sub membranous arrays of vinculin in skeletal and cardiac muscle cells, these arrays link Z-discs to the sarcolemma and are associated with links to extracellular matrix.
Identifier: GO:0043034
Parent terms: is a cellular anatomical structure; part of myofibril
Aspect: cellular component
Evidence codes: IBA biological aspect of ancestor

Genes annotated directly (1):
- synm (synemin, intermediate filament protein): is active in, IBA
